GO Molecular Function Annotations 2023
Organism: Homo sapiens
Source: Harmonizome
curated annotations of genes with molecular functions

cholesterol 7-alpha-monooxygenase activity: CYP7A1
  Catalysis of the reaction: cholesterol + NADPH + H+ + O2 = 7-alpha-hydroxycholesterol + NADP+ + H2O. (Gene Ontology, GO_0008123)
ornithine(lysine) transaminase activity: OAT
5-oxoprolinase (ATP-hydrolyzing) activity: OPLAH
  Catalysis of the reaction: 5-oxo-L-proline + ATP + 2 H(2)O = L-glutamate + ADP + 2 H(+) + phosphate. (Gene Ontology, GO_0017168)
2',3'-cyclic GMP-AMP synthase activity: CGAS
  Catalysis of the reaction: ATP + GTP = 2 diphosphate + cyclic GMP-AMP. (Gene Ontology, GO_0061501)
mannose-6-phosphate isomerase activity: MPI
  Catalysis of the reaction: D-mannose 6-phosphate = D-fructose 6-phosphate. (Gene Ontology, GO_0004476)
formate-tetrahydrofolate ligase activity: MTHFD1, MTHFD1L
  Catalysis of the reaction: ATP + formate + tetrahydrofolate = ADP + phosphate + 10-formyltetrahydrofolate. (Gene Ontology, GO_0004329)
inositol 1,4,5-trisphosphate-sensitive calcium-release channel activity: ITPR1, ITPR2, ITPR3
  Catalysis of the transmembrane transfer of a calcium ion by a channel that opens when inositol 1,4,5-trisphosphate (IP3) has been bound by the channel complex or one of its constituent parts. (Gene Ontology, GO_0005220)
retinyl-palmitate esterase activity: CEL, LIPE, PLB1, PNPLA2, PNPLA4, RPE65
guanyl nucleotide binding: RRAGB
  Interacting selectively and non-covalently with guanyl nucleotides, any compound consisting of guanosine esterified with (ortho)phosphate. (Gene Ontology, GO_0019001)
estrogen 2-hydroxylase activity: CYP1A1, CYP1A2, CYP2B6, CYP3A4, CYP3A7
steroid 11-beta-monooxygenase activity: CYP11B1, CYP11B2
  Catalysis of the reaction: a steroid + reduced adrenal ferredoxin + O2 = an 11-beta-hydroxysteroid + oxidized adrenal ferredoxin + H2O. (Gene Ontology, GO_0004507)
1,2-diacylglycerol acylhydrolase activity: LIPE
xanthine oxidase activity: SORD
  Catalysis of the reaction: xanthine + H2O + O2 = urate + hydrogen peroxide. (Gene Ontology, GO_0004855)
decaprenyldihydroxybenzoate methyltransferase activity: COQ3
glycolipid transfer activity: GLTP, PLEKHA8P1, PLTP
  Enables the directed movement of glycolipids, compounds containing (usually) 1-4 linked monosaccharide residues joined by a glycosyl linkage to a lipid, into, out of or within a cell, or between cells. (Gene Ontology, GO_0017089)
xylosyl alpha-1,3-xylosyltransferase activity: XXYLT1
CoA pyrophosphatase activity: NUDT19, NUDT7
sphingosine-1-phosphate receptor activity: GPR6, S1PR1, S1PR2, SPHK1, SPHK2
  Combining with the sphingolipid sphingosine-1-phosphate (S1P), and transmitting the signal across the membrane by activating an associated G-protein. (Gene Ontology, GO_0038036)
CD8 receptor binding: HLA-A, HLA-G, LCK
  Interacting selectively and non-covalently with a CD8, a receptor found on the surface of thymocytes and cytotoxic and suppressor T-lymphocytes. (Gene Ontology, GO_0042610)
phenylalanine 4-monooxygenase activity: PAH
  Catalysis of the reaction: L-phenylalanine + tetrahydrobiopterin + O2 = L-tyrosine + 4-alpha-hydroxytetrahydrobiopterin. (Gene Ontology, GO_0004505)
dATP diphosphatase activity: NUDT1
bis(5'-nucleosyl)-tetraphosphatase activity: GARS1, NUDT2
  Catalysis of the hydrolysis of P(1),P(4)-bis(5'-nucleosyl)tetraphosphate into two nucleotides. (Gene Ontology, GO_0008796)
cytidine kinase activity: DCK, UCK1, UCK2
protoporphyrinogen oxidase activity: HCRT
  Catalysis of the reaction: protoporphyrinogen IX + acceptor = protoporphyrin IX + reduced acceptor. (Gene Ontology, GO_0070818)
diamine oxidase activity: AOC1
  Catalysis of the reaction: a diamine + H2O + O2 = a monoamine + NH3 + hydrogen peroxide. (Gene Ontology, GO_0052597)
myosin VI light chain binding: IQGAP3
  Interacting selectively and non-covalently with a light chain of a myosin VI complex. (Gene Ontology, GO_0070856)
interleukin-33 receptor activity: IL33R
  Combining with interleukin-33 and transmitting the signal from one side of the membrane to the other to initiate a change in cell activity. (Gene Ontology, GO_0002114)
cholesterol O-acyltransferase activity: ACAT1, SOAT1, SOAT2
  Catalysis of the reaction: acyl-CoA + cholesterol = a cholesterol ester + CoA. (Gene Ontology, GO_0034736)
ATP adenylyltransferase activity: KARS1
2-acylglycerol O-acyltransferase activity: AWAT2, LPGAT1, MOGAT1, MOGAT2, MOGAT3
  Catalysis of the reaction: acyl-CoA + 2-acylglycerol = CoA + diacylglycerol. (Gene Ontology, GO_0003846)
